Organism: Xenopus laevis
Source: Alliance of Genome Resources disease annotations
Evidence codes: IEA electronic annotation

Associated genes (18):
- abcg2.L (ATP binding cassette subfamily G member 2 (Junior blood group) L homeolog): implicated via orthology, IEA based on ABCG2 (Hsa)
- abcg2.S (ATP binding cassette subfamily G member 2 (Junior blood group) S homeolog): implicated via orthology, IEA based on ABCG2 (Hsa)
- aicda.L (activation-induced cytidine deaminase L homeolog): marker via orthology, IEA based on AICDA (Hsa)
- aicda.S (activation-induced cytidine deaminase S homeolog): marker via orthology, IEA based on AICDA (Hsa)
- bcl6.L (BCL6, transcription repressor L homeolog): implicated via orthology, IEA based on BCL6 (Hsa)
- bcl6.S (BCL6, transcription repressor S homeolog): implicated via orthology, IEA based on BCL6 (Hsa)
- brd2.S (bromodomain containing 2 S homeolog): implicated via orthology, IEA based on BRD2 (Hsa)
- btk.L (Bruton tyrosine kinase L homeolog): implicated via orthology, IEA based on BTK (Hsa)
- cd40.L (CD40 molecule, TNF receptor superfamily member 5 L homeolog): implicated via orthology, IEA based on CD40 (Hsa)
- cd40.S (CD40 molecule, TNF receptor superfamily member 5 S homeolog): implicated via orthology, IEA based on CD40 (Hsa)
- ezh2.L (enhancer of zeste 2 polycomb repressive complex 2 subunit L homeolog): implicated via orthology, IEA based on EZH2 (Hsa)
- ezh2.S (enhancer of zeste 2 polycomb repressive complex 2 subunit S homeolog): implicated via orthology, IEA based on EZH2 (Hsa)
- il21r.L (interleukin 21 receptor L homeolog): implicated via orthology, IEA based on IL21R (Hsa)
- il21r.S (interleukin 21 receptor S homeolog): implicated via orthology, IEA based on IL21R (Hsa)
- nfatc2.L (nuclear factor of activated T cells 2 L homeolog): implicated via orthology, IEA based on NFATC2 (Hsa)
- nfatc2.S (nuclear factor of activated T cells 2 S homeolog): implicated via orthology, IEA based on NFATC2 (Hsa)
- sdc1.L (syndecan 1 L homeolog): marker via orthology, IEA based on SDC1 (Hsa)
- sdc1.S (syndecan 1 S homeolog): marker via orthology, IEA based on SDC1 (Hsa)

Further genes annotated to more specific terms (161):
abl1.L, abl1.S, ace.L, akr1c3.L, alb.L, alb.S, apoe.L, apoe.S, b2m.L, b2m.S, bcl10.L, bcl10.S, bcl11a.L, bcl11a.S, bcl2.L, bcl2.S, bcl2l10.L, bcl2l10.S, bcl2l2.L, bcl2l2.S, calr.L, calr.S, cbl.L, cbl.S, cbx7.L,
cbx7.S, ccdc50.L, ccdc50.S, ccn1.L, ccn1.S, ccnd1.L, ccnd1.S, ccnd2.L, ccnd2.S, cd40lg.L, cd40lg.S, cd79b.L, cd86.L, cd86.S, ctla4.L, ctla4.S, cxcr4.L, cxcr4.S, cyp1a1.L, cyp1a1.S, cyp2d6.S, cyp3a5.L, dicer1.L, dicer1.S, dkc1.L,
dsg2.L, dsg2.S, eng.L, eng.S, ephx1.L, ephx1.S, ercc1.L, ercc2.L, f13a1.L, f13a1.S, f3.L, f3.S, fas.S, faslg.L, faslg.S, fgg.L, fgg.S, flt3.L, flt3.S, fto.L, gnas.L, gnas.S, gpx1.L, gpx1.S, gpx3.L,
gpx3.S, gstm1.S, gstp1.L, gstt1.L, hk1.L, hk1.S, ifng.L, ifng.S, igf2r.L, ikzf1.L, ikzf1.S, il10.L, il10.S, il1b.L, il1b.S, il4r.L, il4r.S, il6.L, il6.S, irf4.L, irf4.S, irf8.L, irf8.S, kdsr.L, krasl.L,
krasl.S, lig4.L, malt1.L, malt1.S, met.L, met.S, mki67.L, mki67.S, ms4a1.L, mthfr.L, mthfr.S, mtr.L, mtrr.L, myb.L, myb.S, myc.L, myc.S, myd88.L, myd88.S, nefh.L, nefh.S, nfkbia.L, nfkbia.S, nono.L, notch2.L,
notch2.S, nox1.L, nqo1.L, nras.L, pecam1.L, pecam1.S, prdm1.L, prdm1.S, ranbp2.L, ranbp2.S, rbp1.L, rbp1.S, robo1.L, robo1.S, sod2.L, sod2.S, sparc.L, sparc.S, tert.L, tgfb1.L, tgfb1.S, tnf.L, tnf.S, tp53.L, tp53.S,
tyms.L, vegfa.L, vegfa.S, xdh.L, xdh.S, xpo5.S, xrcc1.L, xrcc1.S, xrcc3.L, xrcc4.L, xrcc5.L

Disease: B-cell lymphoma
A non-Hodgkin lymphoma that has material basis in B cells.
Identifier: DOID:707
Synonyms: B-cell lymphocytic neoplasm; B-cell lymphomas; B-Cell Non-Hodgkin Lymphoma, Somatic; B-cell non-Hodgkins lymphoma
Parent terms: is a non-Hodgkin lymphoma; is a leukocyte disease
Child terms with annotated genes: mantle cell lymphoma (6); marginal zone lymphoma (7); follicular lymphoma (10); lymphoplasmacytic lymphoma (12); B-lymphoblastic leukemia/lymphoma (64); large B-cell lymphoma (28); mature B-cell neoplasm (126)
